Disease: classic galactosemia
Species: Xenopus tropicalis
Database: Alliance of Genome Resources disease annotations
Description: A galactosemia that has material basis in homozygous or compound heterozygous mutation in the GALT gene on chromosome 9p13.3.
Identifier: DOID:0111459
Synonyms: classic galactosemias; GALAC1; galactose 1 phosphate uridyltransferase deficiency; galactose 1 phosphate uridyl transferase deficiency disease; galactose 1 phosphate uridylyltransferase deficiency; galactosemia I
Parent terms: is a autosomal recessive disease; is a galactosemia
Evidence codes: IEA electronic annotation

Associated genes (1):
- galt (galactose-1-phosphate uridylyltransferase): implicated via orthology, IEA based on GALT (Hsa), Galt (Dme), Galt (Rno), galt (Dre)
